Organism: Homo sapiens
Source: DSigDB
Evidence: ChEMBL activity

Targets (1):
- SLC9A1 (solute carrier family 9 member A1)

Compound: Cariporide
